# Ridged nail

Organism: Homo sapiens
Source: Human Phenotype Ontology gene annotations

Longitudinal, linear prominences in the nail plate.

Genes with this phenotype in their diseases (34):
- TERT (telomerase reverse transcriptase): dyskeratosis congenita, autosomal dominant 1 (OMIM:127550)
- EDAR (ectodysplasin A receptor): ectodermal dysplasia 10A, hypohidrotic/hair/nail type, autosomal dominant (OMIM:129490, 1/10)
- GJA1 (gap junction protein alpha 1): Autosomal dominant palmoplantar keratoderma and congenital alopecia (ORPHA:1010, frequent)
- DKC1 (dyskerin pseudouridine synthase 1): dyskeratosis congenita, X-linked (OMIM:305000)
- ERCC3 (ERCC excision repair 3, TFIIH core complex helicase subunit): Trichothiodystrophy (ORPHA:33364, occasional)
- DBR1 (debranching RNA lariats 1): Trichothiodystrophy (ORPHA:33364, occasional)
- EDARADD (EDAR associated via death domain): ectodermal dysplasia 10A, hypohidrotic/hair/nail type, autosomal dominant (OMIM:129490, 1/10)
- KRT5 (keratin 5): Autosomal recessive generalized epidermolysis bullosa simplex (ORPHA:89838, occasional)
- TERC (telomerase RNA component): dyskeratosis congenita, autosomal dominant 1 (OMIM:127550)
- LPAR6 (lysophosphatidic acid receptor 6): hypotrichosis 8 (OMIM:278150, occasional)
- TARS1 (threonyl-tRNA synthetase 1): Trichothiodystrophy (ORPHA:33364, occasional)
- MPLKIP (M-phase specific PLK1 interacting protein): Trichothiodystrophy (ORPHA:33364, occasional)
- PORCN (porcupine O-acyltransferase): focal dermal hypoplasia (OMIM:305600, 1/1); Focal dermal hypoplasia (ORPHA:2092, very frequent)
- WNT10A (Wnt family member 10A): Schopf-Schulz-Passarge syndrome (OMIM:224750); odonto-onycho-dermal dysplasia (OMIM:257980, 1/3)
- CARS1 (cysteinyl-tRNA synthetase 1): Trichothiodystrophy (ORPHA:33364, occasional)
- AARS1 (alanyl-tRNA synthetase 1): Trichothiodystrophy (ORPHA:33364, occasional)
- KRT14 (keratin 14): Autosomal recessive generalized epidermolysis bullosa simplex (ORPHA:89838, occasional)
- GTF2H5 (general transcription factor IIH subunit 5): Trichothiodystrophy (ORPHA:33364, occasional)
- TINF2 (TERF1 interacting nuclear factor 2): dyskeratosis congenita, autosomal dominant 1 (OMIM:127550)
- SLC39A4 (solute carrier family 39 member 4): Acrodermatitis enteropathica (ORPHA:37, frequent)
- EFNB1 (ephrin B1): craniofrontonasal syndrome (OMIM:304110, 2/5)
- GTF2E2 (general transcription factor IIE subunit 2): Trichothiodystrophy (ORPHA:33364, occasional)
- ATP2A2 (ATPase sarcoplasmic/endoplasmic reticulum Ca2+ transporting 2): acrokeratosis verruciformis (OMIM:101900); Darier disease (OMIM:124200)
- ERCC2 (ERCC excision repair 2, TFIIH core complex helicase subunit): Trichothiodystrophy (ORPHA:33364, occasional)
- FOXN1 (forkhead box N1): T-cell immunodeficiency, congenital alopecia, and nail dystrophy (OMIM:601705); T-B+NK+ severe combined immunodeficiency due to FOXN1 deficiency (ORPHA:169095, very frequent)
- MSX1 (msh homeobox 1): tooth and nail syndrome (OMIM:189500)
- ATR (ATR checkpoint kinase): familial cutaneous telangiectasia and oropharyngeal predisposition cancer syndrome (OMIM:614564, 4/12)
- LMX1B (LIM homeobox transcription factor 1 beta): nail-patella syndrome (OMIM:161200)
- RNF113A (ring finger protein 113A): Trichothiodystrophy (ORPHA:33364, occasional)
- AQP5 (aquaporin 5): Diffuse palmoplantar keratoderma, Bothnian type (ORPHA:2337, occasional)
- LEF1 (lymphoid enhancer binding factor 1): Ectodermal dysplasia 17 with or without limb malformations (OMIM:621224, 1/1)
- FERMT1 (FERM domain containing kindlin 1): Kindler syndrome (OMIM:173650)
- IKBKG (inhibitor of nuclear factor kappa B kinase regulatory subunit gamma): Incontinentia pigmenti (ORPHA:464, occasional); incontinentia pigmenti (OMIM:308300)
- CTSK (cathepsin K): pycnodysostosis (OMIM:265800); Pycnodysostosis (ORPHA:763, occasional)

Genes in whose patients this phenotype was looked for and not seen (1):
- KRT14 : epidermolysis bullosa simplex 1D, generalized, intermediate or severe, autosomal recessive (OMIM:601001, 0/2)

Further genes annotated to more specific terms (4):
- DVL3 (dishevelled segment polarity protein 3)
- DVL1 (dishevelled segment polarity protein 1)
- FZD2 (frizzled class receptor 2)
- WNT5A (Wnt family member 5A)

Identifier: HP:0001807
Synonyms: Grooved nails; Longitudinal ridging; Nail ridging
Parent terms: is a Abnormal nail surface
Child terms with annotated genes: Ridged fingernail (8)
